Organism: Xenopus tropicalis
Source: Gene Ontology annotations
Aspect: biological process
Evidence codes: IBA biological aspect of ancestor; IEA electronic annotation; ISS sequence or structural similarity

Genes annotated directly: acts upstream of or within, IEA (13):
clcf1, egfr, epgn, ereg, itgb3, jak2, jak3, ptk2, ptk2b, slc35f6, srpk3, vegfc, XB5893022

Genes annotated directly: acts upstream of or within, IEA | involved in, IBA (11):
fgf3 fgfr1 fgfr2 fgfr3 fgfr4 il11 il34 pdgfa pdgfb pdgfrb tgfa

Genes annotated directly: acts upstream of or within, ISS (4):
- cnot7 (CCR4-NOT transcription complex subunit 7)
- cops9 (COP9 signalosome subunit 9)
- fbxo5 (F-box protein 5)
- tfap2b (transcription factor AP-2 beta)

Genes annotated directly: involved in, IBA (54):
csf3r, fgf19, bmp4, fgf1, meis2, hbegf, tsc22d1, rtkn2, fgf8, LOC105947943, LOC100494223, csf1r, cntfr, fgf5, fgf9, LOC101732940, pdgfra, fgf10, osmr, nras, prlr, spdya, il11ra, flt4, cupin1,
fgf23, crlf1, btc, fgf4, lifr, hras, fgf23.2, meis1, krasl, cupin1.2, kdr, fgf6, egf, radx, myc, flt3, fgf16, igf1, lif, tpd52, pdgfd, areg, il6st, kitlg, kit,
fgf22, kdrl, fgf20, fgf2

Further genes annotated to more specific terms (28):
aplnr, cd80, cd86, dct, erbb2, erbb3, erbb4, extl3, fosl1, gdf2, gpr183.2, hhla2, id2, igf2, igf3, jcad, kat7, kdm1a, LOC100489320, LOC100496873, LOC101731191, mydgf, pdcd1lg2, saal1, sash3,
tmem119, tnfsf13, yap1

GO term: positive regulation of cell population proliferation
Any process that activates or increases the rate or extent of cell proliferation.
Identifier: GO:0008284
Synonyms: up regulation of cell proliferation; up-regulation of cell proliferation; upregulation of cell proliferation
Parent terms: is a regulation of cell population proliferation; is a positive regulation of cellular process
Regulates: positively regulates cell population proliferation
Child terms with annotated genes: positive regulation of osteoblast proliferation (1); positive regulation of smooth muscle cell proliferation (1); positive regulation of epithelial cell proliferation (11); positive regulation of cardiac muscle cell proliferation (1); positive regulation of leukocyte proliferation (12); positive regulation of neural precursor cell proliferation (2); positive regulation of stem cell proliferation (1)
